Organism: Homo sapiens
Source: Enrichr library GeDiPNet 2023
Set type: genes associated with a disease
Resource: http://gedipnet.bicnirrh.res.in/

Genes (11):
ACADL ARID1B BPTF GRIA3 LAMA1 MSTO1 MTOR POGZ PTCH1 PURA TAF1

Gene list: Expressive Language Delay
